Organism: Mus musculus
Source: Alliance of Genome Resources disease annotations
Evidence codes: IEA electronic annotation; TAS traceable author statement

Associated genes (43):
- Flnb (filamin, beta): implicated via orthology, IEA based on FLNB (Hsa)
- Tapt1 (transmembrane anterior posterior transformation 1): implicated via orthology, IEA based on TAPT1 (Hsa)
- Tgfbr1 (transforming growth factor, beta receptor I): implicated via orthology, IEA based on Tgfbr1 (Rno)
- Mir140 (microRNA 140): implicated, TAS (Mir140<em1Tkob>) PMID:30804514
- Trps1 (transcriptional repressor GATA binding 1): implicated via orthology, IEA based on TRPS1 (Hsa)
- Tgfb1 (transforming growth factor, beta 1): implicated via orthology, IEA based on TGFB1 (Hsa)
- Comp (cartilage oligomeric matrix protein): implicated via orthology, IEA based on COMP (Hsa)
- Slc10a7 (solute carrier family 10 (sodium/bile acid cotransporter family), member 7): implicated via orthology, IEA based on RCH1 (Sce)
- Pam16 (presequence translocase-asssociated motor 16): implicated via orthology, IEA based on PAM16 (Sce)
- Matn3 (matrilin 3): implicated via orthology, IEA based on MATN3 (Hsa)
- Slc26a2 (solute carrier family 26 (sulfate transporter), member 2): implicated via orthology, IEA based on SLC26A2 (Hsa)
- Chst3 (carbohydrate sulfotransferase 3): implicated via orthology, IEA based on CHST3 (Hsa)
- Lifr (LIF receptor alpha): implicated via orthology, IEA based on LIFR (Hsa)
- Atf2 (activating transcription factor 2): implicated, TAS (Atf2<tm1Glm>) PMID:8538792
- Bax (BCL2-associated X protein): marker via orthology, IEA based on BAX (Hsa)
- Bcl2 (B cell leukemia/lymphoma 2): marker via orthology, IEA based on BCL2 (Hsa)
- Cbfb (core binding factor beta): implicated via orthology, IEA based on CBFB (Hsa)
- Bmpr1b (bone morphogenetic protein receptor, type 1B): implicated via orthology, IEA based on BMPR1B (Hsa)
- Col2a1 (collagen, type II, alpha 1): implicated via orthology, IEA based on COL2A1 (Hsa)
- Kif7 (kinesin family member 7): implicated via orthology, IEA based on KIF7 (Hsa)
- Col9a2 (collagen, type IX, alpha 2): implicated via orthology, IEA based on COL9A2 (Hsa)
- Col9a1 (collagen, type IX, alpha 1): implicated via orthology, IEA based on COL9A1 (Hsa)
- Chst11 (carbohydrate sulfotransferase 11): implicated via orthology, IEA based on CHST11 (Hsa)
- Dym (dymeclin): implicated via orthology, IEA based on DYM (Hsa)
- Hspg2 (perlecan (heparan sulfate proteoglycan 2)): implicated via orthology, IEA based on HSPG2 (Hsa)
- Col10a1 (collagen, type X, alpha 1): implicated via orthology, IEA based on COL10A1 (Hsa)
- Ryr1 (ryanodine receptor 1, skeletal muscle): marker via orthology, IEA based on Ryr1 (Rno)
- Tgfb2 (transforming growth factor, beta 2): marker via orthology, IEA based on Tgfb2 (Rno)
- Golgb1 (golgin B1): implicated via orthology, IEA based on Golgb1 (Rno)
- Cyp26b1 (cytochrome P450, family 26, subfamily b, polypeptide 1): implicated via orthology, IEA based on cyp26b1 (Dre)
- Inppl1 (inositol polyphosphate phosphatase-like 1): implicated via orthology, IEA based on INPPL1 (Hsa)
- Mmp13 (matrix metallopeptidase 13): implicated via orthology, IEA based on MMP13 (Hsa)
- Mmp9 (matrix metallopeptidase 9): implicated via orthology, IEA based on MMP9 (Hsa)
- Fas (Fas cell surface death receptor): marker via orthology, IEA based on FAS (Hsa)
- Nppc (natriuretic peptide type C): implicated, TAS (Nppc<lbab>) PMID:22271248
- Ccn2 (cellular communication network factor 2): implicated via orthology, IEA based on ccn2a (Dre)
- Rnf146 (ring finger protein 146): implicated, TAS (Rnf146<tm1.1Rtpl>) PMID:28581440
- Nkx3-2 (NK3 homeobox 2): implicated via orthology, IEA based on NKX3-2 (Hsa)
- Col9a3 (collagen, type IX, alpha 3): implicated via orthology, IEA based on COL9A3 (Hsa)
- Flna (filamin, alpha): implicated via orthology, IEA based on FLNA (Hsa)
- Pth1r (parathyroid hormone 1 receptor): implicated via orthology, IEA based on PTH1R (Hsa)
- Col11a2 (collagen, type XI, alpha 2): implicated via orthology, IEA based on COL11A2 (Hsa)
- Extl3 (exostosin-like glycosyltransferase 3): implicated via orthology, IEA based on EXTL3 (Hsa)

Further genes annotated to more specific terms (211):
Sik3, Smad4, Creb3l1, Alpi, Evc2, Xylt1, Rpl10, Fgfr1, Mtap, Cfap410, Akp3, Ccn6, P4hb, Ano5, Sgms2, P3h1, Gata3, Rab8b, Wdr35, Evc, Sp7, Srp54b, Fbn1, Igf1, Ltbp3,
Pex5, Tent5a, Tonsl, Sox11, Mims1, Phldb1, Ifitm5, Gnao1, Abcc9, Rmp64, 4933427D14Rik, Plod2, Wnt1, Mitf, Intu, Lbr, Igfbp3, Fgf4, Ddrgk1, Serpini2, Sh3bp2, Sh3pxd2b, Ift81, Rab8a, Srp54c,
Runx2, Trip11, Rab3d, Ext2, Ppib, Prkar1a, Fzd2, Slc35d1, Col1a1, Wdr19, Wnt7a, Col1a2, Efl1, Ebp, Gnaz, Mapk1, Cant1, Lonp1, Acvr2a, Mbtps2, Pex7, Sbds, Ctsk, Gnat1, Far1,
Tbxas1, srt, Nmnat1, Srp54a, Rab3b, Alpl, Smpd3, Fam111a, Mymx, Sox9, Kcnj8, Sec24d, Bmp1, Gnai2, Slc13a1, Map3k7, Gnal, Lrrk1, Hhat, Aff3, Gna14, Crtap, Dynlt2b, Pthlh, Gpc6,
Nek1, Pcyt1a, Rmrp, Sparc, Rpl13, Acp5, Ttc21b, Gnat2, Fgfr3, Smarcad1, Acan, Cdkn1c, Rab3a, Gdf5, Tbce, Gna13, Rab10, Pde4d, Nsdhl, Slc39a13, Exoc6b, Eif6, Cep120, Sfrp4, Donson,
Ift140, Rab33b, Eif2ak3, Alppl2, Adamtsl2, Fkbp10, Rpl3, Spred2, Pisd, Msx2, Dync2i2, Mymk, Papss2, Ift172, Gna12, Gna11, Ccd, Pop1, Suco, Tyrobp, Gnat3, Serpinf1, Ddr2, Gnai1, Pcnt,
Hdac6, Pes1, Gnas, Fn1, Npr2, Ext1, Ufsp2, Shox2, Trappc2b, Gnaq, Prkg2, Tfrc, Kdelr2, Dync2li1, Gnpat, Rab13, Ift52, Tgds, B3gat3, Ihh, Bpnt2, Ift80, Ift43, Trpv4, Ccdc134,
Rab3c, Hapln1, Kif22, 2700049A03Rik, Rbm10, Serpinh1, Bnip1, hpmd, Extl1, Fig4, Col11a1, Cog4, Nans, Lrp5, Tmem38b, Cebpb, Rpl10l, Lmbr1, Bgn, Dync2h1, Gna15, B3galt6, Trappc2, Ptpn11, Mbtps1,
Rab12, Slc35b2, Dync2i1, Agps, Plcb3, Eri1, Mesd, Gnai3, Gpx4, Smarcal1, Msmo1

Disease: osteochondrodysplasia
A bone development disease that results in defective development of cartilage or bone.
Identifier: DOID:2256
Synonyms: cartilage development disorder; chondrodystrophic myotonia; chondrodystrophy; congenital anomaly of cartilage; late onset spondyloepiphyseal dysplasia; late spondyloepiphyseal dysplasia
Parent terms: is a bone development disease; is a cartilage disease
Child terms with annotated genes: campomelic dysplasia (1); asphyxiating thoracic dystrophy (22); acheiropody (1); acrocapitofemoral dysplasia (1); atelosteogenesis (2); Boomerang dysplasia (1); brachyolmia (2); schneckenbecken dysplasia (1); IMAGe syndrome (1); omodysplasia (2); hypoparathyroidism-retardation-dysmorphism syndrome (2); chondrodysplasia Blomstrand type (1); Desbuquois dysplasia (2); fibrochondrogenesis (2); hypertrichotic osteochondrodysplasia Cantu type (2); chondrodysplasia-pseudohermaphroditism syndrome (1); Leri-Weill dyschondrosteosis (1); Miura type epiphyseal chondrodysplasia (1); hypomyelinating leukodystrophy 26 (1); metaphyseal dysplasia (14); otospondylomegaepiphyseal dysplasia, autosomal recessive (1); spondyloepimetaphyseal dysplasia (36); pycnodysostosis (2); hypochondroplasia (1); achondrogenesis (3); hypochondrogenesis (1); Kniest dysplasia (1); pseudoachondroplasia (1); acromesomelic dysplasia (4); diaphyseal medullary stenosis with malignant fibrous histiocytoma (1); calvarial doughnut lesions with bone fragility (1); Ehlers-Danlos syndrome spondylodysplastic type 3 (1); microcephaly, short stature, and limb abnormalities (1); microcephaly-micromelia syndrome (1); progressive pseudorheumatoid arthropathy of childhood (1); Schwartz-Jampel syndrome 1 (1); Silverman-Handmaker type dyssegmental dysplasia (1); Wolcott-Rallison syndrome (1); acromicric dysplasia (3); CODAS syndrome (1); Beukes hip dysplasia (1); Marshall syndrome (1); metaphyseal dysplasia-maxillary hypoplasia-brachydactyly syndrome (1); osteoglophonic dysplasia (1); parastremmatic dwarfism (1); Greenberg dysplasia (1); Saul-Wilson syndrome (1); Eiken syndrome (1); otopalatodigital syndrome spectrum disorder (3); terminal osseous dysplasia (1); Schinzel type phocomelia (1); spondyloperipheral dysplasia (1); chondrodysplasia with joint dislocations gPAPP type (1); Ghosal hematodiaphyseal syndrome (1); spondyloepiphyseal dysplasia (13); spondylometaphyseal dysplasia (10); osteogenesis imperfecta (29); Ellis-Van Creveld syndrome (4); multiple epiphyseal dysplasia (8); thanatophoric dysplasia (3)
